autosomal dominant distal hereditary motor neuronopathy 6
Homo sapiens, Alliance of Genome Resources disease annotations

A distal hereditary motor neuropathy that has material basis in heterozygous mutation in the FBXO38 gene on 5q32.

Identifier: DOID:0111210
Synonyms: DHMN2D; DISTAL HEREDITARY MOTOR NEURONOPATHY 2D; distal hereditary motor neuronopathy, Harding type IID; distal hereditary motor neuronopathy type 2D; distal hereditary motor neuropathy, Harding type IID; distal hereditary motor neuropathy type IID
Parent terms: is a autosomal dominant distal hereditary motor neuronopathy
Evidence codes: IAGP association of genotype and phenotype

Associated genes (1):
- FBXO38 (F-box protein 38): implicated, IAGP
